Organism: Schizosaccharomyces pombe
Source: PomBase single-locus phenotype annotations

Genes whose perturbation gives this phenotype (1):
- mus81 (Holliday junction resolvase subunit Mus81): mus81delta (deletion, gel electrophoresis) PMID:15367656

Phenotype: increased number of Holliday junctions
A cell phenotype observed in the vegetative growth phase of the life cycle in which the Holliday junctions is greater than normal. A Holliday junction is a structure where two DNA double strands are held together by reciprocal exchange of two of the four strands, one strand each from the two original helices.
Identifier: FYPO:0005334
Synonyms: increased number of four-way junctions; increased number of Holliday junctions during vegetative growth
Parent terms: is a abnormal cellular physical quality phenotype during vegetative growth
